Organism: Mus musculus
Source: MSigDB 2026.2.Mm, Mammalian Phenotype Ontology

Members (20):
- Runx2 (runt related transcription factor 2)
- Igsf1 (immunoglobulin superfamily, member 1)
- Tpst2 (protein-tyrosine sulfotransferase 2)
- Thra (thyroid hormone receptor alpha)
- Ghr (growth hormone receptor)
- 4931414P19Rik (RIKEN cDNA 4931414P19 gene)
- Cga (glycoprotein hormones, alpha subunit)
- Duox2 (dual oxidase 2)
- Hpn (hepsin)
- Tpo (thyroid peroxidase)
- Glis3 (GLIS family zinc finger 3)
- Trhr (thyrotropin releasing hormone receptor)
- Lep (leptin)
- Lhx3 (LIM homeobox protein 3)
- Abca5 (ATP-binding cassette, sub-family A member 5)
- Ncor1 (nuclear receptor co-repressor 1)
- Slc30a10 (solute carrier family 30, member 10)
- Med1 (mediator complex subunit 1)
- Slc26a7 (solute carrier family 26, member 7)
- Tshr (thyroid stimulating hormone receptor)

Gene set: MP_DECREASED_ACTIVITY_OF_THYROID_GLAND
reduced function of this endocrine gland that normally produces hormones that regulate the metabolic rate of the body
Exact source: MP:0003503
